PMC3102637-1471-2105-12-99-S2.XLSX-11 Sigpathways In AA P 0 001-Unnamed 32 TEAD1
Homo sapiens, Enrichr library Rummagene transcription factors

Study: PMC3102637
Set type: gene sets mined from supplementary tables of open-access papers
Resource: https://rummagene.com/

Genes (11):
- ITGAV (integrin subunit alpha V)
- B4GALT5 (beta-1,4-galactosyltransferase 5)
- EPHA3 (EPH receptor A3)
- IGF1 (insulin like growth factor 1)
- ADCYAP1R1 (ADCYAP receptor type I)
- EDNRB (endothelin receptor type B)
- EDNRA (endothelin receptor type A)
- DOCK1 (dedicator of cytokinesis 1)
- NRAS (NRAS proto-oncogene, GTPase)
- KCNJ10 (potassium inwardly rectifying channel subfamily J member 10)
- GNAS (GNAS complex locus)
